Organism: Homo sapiens
Source: Rat Genome Database disease ontology annotations
Evidence codes: EXP inferred from experiment; IAGP association of genotype and phenotype

Genes annotated directly (2):
- GJB2 (gap junction protein beta 2): EXP from CTD; IAGP from ClinVar; IAGP from OMIM; 37 more
- GJB6 (gap junction protein beta 6): IAGP from ClinVar PMID:18717672

Disease: palmoplantar keratoderma-deafness syndrome
A syndrome characterized by sensorineural hearing loss and progressive hyperkeratosis of the palms and soles that has material basis in heterozygous mutation in the GJB2 gene on chromosome 13q12.11.
Identifier: DOID:0111505
Synonyms: diffuse palmoplantar keratoderma with deafness; focal palmoplantar keratoderma with sensorineural deafness; hereditary palmoplantar keratoderma with deafness; Palmoplantar Hyperkeratosis-Deafness Syndrome; Palmoplantar Hyperkeratosis-Hearing Loss Syndrome; palmoplantar keratoderma and sensorineural deafness
Parent terms: is a autosomal dominant disease; is a sensorineural hearing loss; is a syndrome; is a palmoplantar keratosis
